abnormality of the integument
Homo sapiens, Harmonizome dataset HPO Gene-Disease Associations

An abnormality of the integument, which consists of the skin and the superficial fascia. (Human Phenotype Ontology, HP_0001574)

Link: http://compbio.charite.de/hpoweb/showterm?id=HP:0001574
Set type: phenotype
Association: gene-phenotype associations by mapping disease genes to disease phenotypes
Measurement: association by data aggregation

Genes (1389):
A2ML1, AAAS, AAGAB, ABCA1, ABCA12, ABCA4, ABCA5, ABCB11, ABCB4, ABCB6, ABCC2, ABCC6, ABCC9, ABCD1, ABCD3, ABCG5, ABCG8, ABHD5, ACP5, ACTB, ACTC1, ACTG1, ACTG2, ACTN2, ACVR1,
ACVRL1, ADA, ADA2, ADAM17, ADAMTS10, ADAMTS13, ADAMTS2, ADAMTSL2, ADAR, AGA, AGGF1, AGPAT2, AGXT, AHI1, AIP, AIRE, AK2, AKR1D1, AKT1, AKT2, AKT3, ALAD, ALAS2, ALDH18A1, ALDH1A1,
ALDH2, ALDH3A2, ALDOA, ALDOB, ALG3, ALMS1, ALOX12B, ALOXE3, ALPL, ALX1, ALX3, ALX4, AMACR, ANK1, ANKRD11, ANKRD26, ANOS1, ANTXR1, ANTXR2, AP1S1, AP3B1, APC, APCDD1, APOA1, APOB,
APOC2, APOE, APTX, AQP5, AR, ARHGAP31, ARID1A, ARID1B, ARL13B, ARL2BP, ARL6, ARMC5, ARSB, ARSL, ARVCF, ARX, ASAH1, ASCL1, ASL, ASXL1, ATIC, ATL1, ATL3, ATM, ATP2A2,
ATP2C1, ATP6V0A2, ATP7A, ATP8B1, ATR, ATRIP, ATRX, AXIN2, B3GALT6, B3GAT3, B3GLCT, B4GALT7, B9D1, B9D2, BAAT, BAG3, BANF1, BAP1, BAZ1B, BBIP1, BBS1, BBS10, BBS12, BBS2, BBS4,
BBS5, BBS7, BBS9, BCL11A, BCL2, BCL6, BCO1, BCOR, BCR, BCS1L, BDNF, BEST1, BHLHA9, BIRC3, BLM, BLNK, BLOC1S3, BLOC1S6, BMP1, BMP15, BMP4, BMPER, BMPR1B, BMPR2, BMS1,
BPGM, BPNT2, BRAF, BRCA2, BRIP1, BSCL2, BTD, BTK, BUB1, BUB1B, BUB3, C12orf57, C1R, C2, C4A, C5, CA4, CACNA1F, CALR, CAMKMT, CANT1, CARD14, CARD9, CASP10, CASP8,
CASR, CAV1, CAVIN1, CBL, CBS, CC2D2A, CCBE1, CCDC22, CCDC8, CCM2, CCN2, CCR6, CCT5, CD151, CD19, CD3G, CD79A, CD79B, CD81, CD96, CDAN1, CDH3, CDHR1, CDIN1, CDK4,
CDKL5, CDKN2A, CDKN2B, CDKN2D, CDON, CDSN, CEP126, CEP152, CEP290, CEP41, CEP57, CERKL, CERS3, CFAP418, CFI, CHD2, CHD7, CHEK2, CHKB, CHL1, CHM, CHMP1A, CHRM3, CHRNA1, CHRNA7,
CHRND, CHRNG, CHST14, CHST3, CHSY1, CHUK, CIDEC, CIITA, CLCF1, CLCN7, CLDN1, CLEC7A, CLIP2, CLMP, CLP1, CLRN1, CNBP, CNGA1, CNGB1, CNTN4, COG4, COG6, COL11A1, COL11A2, COL14A1,
COL17A1, COL1A1, COL1A2, COL2A1, COL3A1, COL4A5, COL5A1, COL5A2, COL6A1, COL6A2, COL6A3, COL7A1, COLEC11, COMT, COX10, COX15, COX4I2, COX7B, CPAP, CPLANE1, CPN1, CPOX, CPT2, CR2, CRB1,
CRBN, CREBBP, CRKL, CRLF1, CRX, CRYAB, CSPP1, CSRP3, CSTA, CTC1, CTDP1, CTLA4, CTNNB1, CTNND2, CTNS, CTSA, CTSC, CTSK, CUL4B, CUL7, CXCR4, CYB5A, CYB5R3, CYBA, CYBB,
CYLD, CYP11A1, CYP11B1, CYP27A1, CYP4F22, CYP7B1, DCAF17, DCHS1, DCLRE1C, DDB1, DDB2, DDC, DDIT3, DDX11, DEAF1, DES, DGUOK, DHCR24, DHCR7, DHDDS, DHFR, DHODH, DIS3L2, DKC1, DLX3,
DLX5, DMD, DMPK, DNASE1L3, DOCK6, DOCK7, DOCK8, DOK7, DOLK, DPAGT1, DPM1, DSC2, DSC3, DSG1, DSG2, DSG4, DSP, DST, DTNBP1, DUSP6, DUX4, EBP, ECE1, ECEL1, ECM1,
EDA, EDA2R, EDAR, EDARADD, EDN3, EDNRB, EFEMP2, EFNB1, EFTUD2, EHMT1, EIF2AK3, EIF2AK4, ELANE, ELN, ELOVL4, ELP1, ENG, ENPP1, EOGT, EP300, EPG5, EPHX1, EPHX2, EPM2A, EPOR,
EPS8L3, ERCC1, ERCC2, ERCC3, ERCC4, ERCC5, ERCC6, ERCC8, ERF, ESCO2, ETFA, ETFB, ETFDH, ETHE1, EVC, EVC2, EXPH5, EXT1, EYA1, EYS, EZH2, F12, F13A1, F13B, F2,
F5, F8, FAM111A, FAM111B, FAM161A, FAM20A, FAM20C, FANCA, FANCB, FANCC, FANCD2, FANCE, FANCF, FANCG, FANCI, FANCL, FANCM, FAS, FASLG, FAT4, FBLN5, FBN1, FBXL4, FBXO31, FCN3,
FECH, FERMT1, FERMT3, FEZF1, FGA, FGD1, FGF10, FGF17, FGF20, FGF23, FGF3, FGF5, FGF8, FGF9, FGFR1, FGFR2, FGFR3, FH, FHL2, FIG4, FKBP10, FKBP14, FKTN, FLCN, FLG,
FLII, FLNA, FLNB, FLRT3, FLT4, FMR1, FNBP4, FOS, FOXC1, FOXC2, FOXE1, FOXG1, FOXL2, FOXN1, FOXP1, FOXP3, FOXRED1, FRAS1, FREM1, FREM2, FRG1, FSCN2, FTO, FUCA1, FUS,
FZD6, G6PC1, G6PC3, G6PD, GABRD, GALE, GALK1, GALNT3, GAN, GATA1, GATA2, GATA3, GATA4, GATA6, GATAD1, GBA1, GBE1, GDF1, GDF2, GDF3, GDF5, GDF6, GDNF, GFI1B, GGCX,
GHR, GJA1, GJB2, GJB3, GJB4, GJB6, GJC2, GLA, GLB1, GLI3, GLMN, GLUL, GMPPA, GNA11, GNAI3, GNAQ, GNAS, GNE, GNPTAB, GNPTG, GNS, GORAB, GP1BA, GP1BB, GP6,
GP9, GPC3, GPC4, GPC6, GPI, GPR143, GRHL3, GRIP1, GSC, GSN, GTF2H5, GTF2I, GTF2IRD1, GUCA1B, GUCY1A1, GUSB, H19, H6PD, HAMP, HBA1, HBA2, HBB, HBG1, HBG2, HCCS,
HDAC4, HDAC6, HDAC8, HESX1, HEXB, HFE, HGD, HGSNAT, HIC1, HINT1, HIRA, HJV, HK1, HLA-B, HLA-DPB1, HLA-DQB1, HLA-DRA, HLA-DRB1, HLCS, HMBS, HMGA2, HNF1B, HOXA11, HOXA13, HOXC13,
HOXD13, HPD, HPGD, HPS1, HPS4, HPS5, HPS6, HR, HRAS, HS6ST1, HSD11B1, HSD3B7, HSPG2, HTRA1, HYAL1, ICOS, IDH1, IDH2, IDH3B, IDS, IDUA, IFIH1, IFT122, IFT27, IFT43,
IGHM, IGHMBP2, IGHV4-34, IGLL1, IHH, IKBKG, IL10, IL10RA, IL11RA, IL12B, IL12RB2, IL17F, IL17RA, IL17RD, IL1RAPL1, IL1RN, IL23R, IL2RG, IL31RA, IL36RN, IL6, IL7R, IMPDH1, IMPG2, ING1,
INPP5E, INSR, IRF5, IRF6, IRX5, ITGA2, ITGA2B, ITGA3, ITGA6, ITGB3, ITGB4, JAG1, JAK2, JUP, KANSL1, KAT6B, KCNAB2, KCNJ2, KCNJ8, KCNK9, KCTD1, KDM5C, KDM6A, KDR, KIAA0319L,
KIF11, KIF1A, KIF1B, KIF22, KIF7, KIFBP, KISS1R, KIT, KITLG, KIZ, KL, KLF1, KLHL7, KLLN, KMT2A, KMT2D, KRAS, KRIT1, KRT1, KRT10, KRT14, KRT16, KRT17, KRT18, KRT2,
KRT5, KRT6A, KRT6B, KRT6C, KRT71, KRT74, KRT8, KRT81, KRT83, KRT85, KRT86, KRT9, LAMA3, LAMA4, LAMB3, LAMC2, LAMTOR2, LBR, LDB3, LDLR, LDLRAP1, LEMD3, LETM1, LHCGR, LHX1,
LIFR, LIG4, LIMK1, LIPA, LIPC, LIPH, LIPN, LMBRD1, LMNA, LMNB1, LMNB2, LMX1B, LORICRIN, LPAR6, LPIN2, LPL, LRAT, LRBA, LRP2, LRP4, LRP5, LRPPRC, LRRC8A, LTBP2, LTBP4,
LYST, LYZ, LZTFL1, MAK, MALT1, MAMLD1, MAN1B1, MAN2B1, MANBA, MAP2K1, MAP2K2, MAP3K1, MAPK1, MASP1, MASTL, MBD5, MBTPS2, MC1R, MC2R, MCCC2, MCOLN1, MDM2, MECP2, MED12, MEF2C,
MEFV, MEGF8, MEIS2, MEN1, MEOX1, MERTK, MFRP, MGAT2, MGP, MID1, MIF, MITF, MKKS, MKS1, MLH1, MLPH, MLX, MMACHC, MMADHC, MMP1, MMP14, MMP2, MNX1, MOGS, MPL,
MPLKIP, MPST, MPV17, MRAP, MRPS16, MRPS22, MS4A1, MSH2, MSH6, MSX1, MSX2, MT-CO1, MT-CO2, MT-CO3, MT-ND1, MT-ND4, MT-ND5, MT-ND6, MT-TF, MT-TH, MT-TL1, MT-TQ, MT-TS1, MT-TS2, MT-TW,
MTAP, MTM1, MUTYH, MVK, MYBPC3, MYD88, MYH3, MYH6, MYH7, MYH9, MYO5A, MYPN, NAA10, NAGA, NAGLU, NBAS, NBEAL2, NBN, NCF1, NCF2, NCF4, NCSTN, NDN, NDUFA10, NDUFA12,
NDUFA2, NDUFA9, NDUFAF2, NDUFAF6, NDUFS3, NDUFS4, NDUFS7, NDUFS8, NECTIN1, NECTIN4, NEK2, NELFA, NEU1, NEXN, NF1, NF2, NFIX, NFKB2, NFKBIA, NGF, NHLRC1, NHP2, NIPAL4, NIPBL, NKX2-5,
NLRP1, NLRP12, NLRP3, NME1, NOD2, NOG, NOP10, NOTCH1, NOTCH2, NOTCH3, NPC1, NPC2, NPHP1, NPR2, NR0B1, NR2E3, NRAS, NRL, NSD1, NSD2, NSDHL, NSMF, NSUN2, NTNG1, NTRK1,
OBSL1, OCA2, OCLN, OCRL, OFD1, ORAI1, ORC1, OSMR, OTX2, P2RY12, PAFAH1B1, PAH, PALB2, PANK2, PAPSS2, PAX1, PAX2, PAX3, PAX6, PAX8, PCARE, PCCA, PCCB, PCK1, PCNA,
PCNT, PDE11A, PDE4D, PDE6A, PDE6B, PDE6D, PDE6G, PDE8B, PDGFB, PDGFRA, PDGFRB, PDSS1, PEPD, PEX1, PEX10, PEX11B, PEX12, PEX13, PEX14, PEX16, PEX19, PEX2, PEX26, PEX3, PEX5,
PEX6, PEX7, PFKM, PGM3, PHF6, PHF8, PHGDH, PHOX2B, PHYH, PI3, PIEZO1, PIEZO2, PIGA, PIGL, PIGT, PIGV, PIK3CA, PIK3R1, PITX1, PITX2, PKLR, PKP1, PLAU, PLCD1, PLCG2,
PLEC, PLG, PLIN1, PLN, PLOD1, PLOD2, PLOD3, PMM2, PMS2, PNPLA1, POC1A, POLD1, POLE, POLH, POLR1C, POLR1D, POMC, POMGNT1, POMP, PORCN, POT1, POU1F1, PPARG, PPM1B, PPOX,
PPP1R3A, PQBP1, PRCD, PRDM16, PRDM5, PREPL, PRF1, PRKACA, PRKAG2, PRKAR1A, PRKCD, PRNP, PROC, PROK2, PROKR2, PROM1, PROS1, PRPF3, PRPF31, PRPF4, PRPF6, PRPF8, PRPH2, PRRX1, PRTN3,
PSAT1, PSEN1, PSEN2, PSENEN, PSMB8, PSTPIP1, PTCH1, PTCH2, PTDSS1, PTEN, PTF1A, PTH1R, PTPN11, PTPN22, PTPN3, PTPRC, PUS1, PYCR1, RAB18, RAB23, RAB27A, RAB3GAP1, RAB3GAP2, RAB40AL, RAB7A,
RAD21, RAD51C, RAF1, RAG1, RAG2, RAI1, RAPSN, RASA1, RB1, RBBP8, RBCK1, RBM10, RBM20, RBM28, RBM8A, RBP3, RBPJ, RDH12, RECQL4, RET, RETREG1, RFC2, RFX5, RFXANK, RFXAP,
RGR, RHAG, RHBDF2, RHO, RIN2, RIPK4, RIT1, RLBP1, RMRP, RNF168, RNU4ATAC, ROGDI, ROM1, ROR2, RP1, RP2, RP9, RPE65, RPGR, RPGRIP1L, RPL11, RPL15, RPL21, RPL26, RPL35A,
RPL5, RPS10, RPS17, RPS19, RPS24, RPS26, RPS29, RPS6KA3, RPS7, RSPO1, RSPO4, RTEL1, RUNX1, SAG, SALL1, SALL4, SAMD9, SAMHD1, SART3, SAT1, SATB2, SBDS, SCARB2, SCARF2, SCN11A,
SCN2A, SCN5A, SCN9A, SDCCAG8, SDHA, SDHB, SDHC, SDHD, SEC23A, SEC23B, SEMA3A, SEMA3E, SEMA4A, SEMA5A, SEPTIN9, SERPINB7, SERPINF2, SERPING1, SETBP1, SETD5, SETX, SF3B4, SFTPB, SFTPC, SGCD,
SGSH, SH2B3, SH3BP2, SH3PXD2B, SHANK3, SHH, SHOC2, SHOX, SIX1, SIX5, SIX6, SKI, SKIC2, SKIC3, SLC12A6, SLC16A2, SLC17A5, SLC19A2, SLC20A2, SLC24A5, SLC25A3, SLC26A2, SLC27A4, SLC29A3, SLC2A10,
SLC2A2, SLC30A2, SLC35A2, SLC35C1, SLC35D1, SLC37A4, SLC39A13, SLC39A4, SLC3A1, SLC40A1, SLC45A2, SLC46A1, SLC4A1, SLC5A5, SLC6A19, SLC6A8, SLC7A14, SLC7A7, SLC9A6, SLCO1B1, SLCO1B3, SLCO2A1, SLCO5A1, SLITRK1, SLURP1,
SLX4, SMAD3, SMAD4, SMARCA2, SMARCA4, SMARCAD1, SMARCAL1, SMARCB1, SMARCE1, SMC1A, SMC3, SMCHD1, SMOC1, SMPD1, SNAI2, SNAP29, SNRNP200, SNRPE, SNRPN, SNX10, SOS1, SOST, SOX10, SOX11, SOX18,
SOX2, SOX3, SPATA7, SPECC1L, SPINK5, SPRED1, SPRY4, SPTB, SPTLC1, SPTLC2, SRCAP, SRD5A2, SRD5A3, ST14, STAMBP, STAT1, STAT3, STAT4, STEAP3, STIM1, STING1, STK11, STK4, STS, SUCLA2,
SUCLG1, SUFU, SULF1, SUMF1, SUOX, SURF1, SZT2, TACR3, TAFAZZIN, TALDO1, TAP1, TAP2, TAPBP, TAT, TBC1D20, TBC1D24, TBL2, TBX1, TBX15, TBX2, TBX3, TBX4, TBX6, TBXAS1, TCAP,
TCF12, TCF3, TCF4, TCIRG1, TCOF1, TCTN1, TCTN2, TCTN3, TECPR2, TERC, TERT, TET2, TFAP2A, TFAP2B, TFR2, TGFB1, TGFB2, TGFBR1, TGFBR2, TGM1, TGM5, THOC6, THPO, THRA, TINF2,
TJP2, TLR4, TMC6, TMC8, TMCO1, TMEM138, TMEM216, TMEM231, TMEM237, TMEM67, TMPO, TNFRSF10B, TNFRSF11B, TNFRSF13B, TNFRSF13C, TNFRSF1A, TNFSF11, TNFSF12, TNNC1, TNNI2, TNNI3, TNNT2, TNNT3, TNXB, TOPORS,
TP53, TP63, TPI1, TPM1, TPM2, TRAF3IP2, TRAF6, TRAPPC9, TREX1, TRH, TRIM32, TRIM37, TRMU, TRPM1, TRPS1, TRPV3, TSC1, TSC2, TTC8, TTI2, TTN, TTPA, TUB, TUBGCP6, TULP1,
TWIST1, TWIST2, TXNRD2, TYR, TYRP1, UBA1, UBE2A, UBE3A, UBE3B, UBR1, UFD1, UGT1A1, UMPS, UQCC2, UROC1, UROD, UROS, USB1, USH2A, UTP4, UVSSA, VCL, VDR, VEGFC, VHL,
VIPAS39, VPS13A, VPS13B, VPS33B, VWF, WAS, WASHC5, WDPCP, WDR11, WDR19, WDR35, WDR81, WIPF1, WNK1, WNT10A, WNT4, WNT5A, WNT7A, WRAP53, WRN, XPA, XPC, XYLT1, YARS2, YWHAE,
ZAP70, ZBTB20, ZC4H2, ZDHHC15, ZEB2, ZFPM2, ZIC2, ZMPSTE24, ZNF423, ZNF469, ZNF513, ZNF592, ZNF750, ZSWIM6
